Organism: Homo sapiens
Source: Enrichr library Rummagene kinases
Set type: gene sets mined from supplementary tables of open-access papers
Resource: https://rummagene.com/

Genes (95):
- CLU (clusterin)
- CD44 (CD44 molecule (IN blood group))
- CX3CL1 (C-X3-C motif chemokine ligand 1)
- PSG6 (pregnancy specific beta-1-glycoprotein 6)
- TFDP1 (transcription factor Dp-1)
- CSPG4 (chondroitin sulfate proteoglycan 4)
- ITGA5 (integrin subunit alpha 5)
- PSG1 (pregnancy specific beta-1-glycoprotein 1)
- PKNOX1 (PBX/knotted 1 homeobox 1)
- ITGAM (integrin subunit alpha M)
- ELF3 (E74 like ETS transcription factor 3)
- ANGPTL4 (angiopoietin like 4)
- RHOA (ras homolog family member A)
- MAP2K4 (mitogen-activated protein kinase kinase 4)
- PLAUR (plasminogen activator, urokinase receptor)
- VHL (von Hippel-Lindau tumor suppressor)
- PPL (periplakin)
- PSG3 (pregnancy specific beta-1-glycoprotein 3)
- SET (SET nuclear proto-oncogene)
- SRF (serum response factor)
- CXADR (CXADR cell adhesion molecule)
- EPHB4 (EPH receptor B4)
- FBP1 (fructose-bisphosphatase 1)
- KRT19 (keratin 19)
- FGFR3 (fibroblast growth factor receptor 3)
- PSG8 (pregnancy specific beta-1-glycoprotein 8)
- ALOX5 (arachidonate 5-lipoxygenase)
- SERPINA1 (serpin family A member 1)
- AQP1 (aquaporin 1 (Colton blood group))
- FGL2 (fibrinogen like 2)
- ACTG2 (actin gamma 2, smooth muscle)
- EMILIN3 (elastin microfibril interfacer 3)
- CTSL (cathepsin L)
- APC (APC regulator of Wnt signaling pathway)
- TFDP3 (transcription factor Dp family member 3)
- CDK14 (cyclin dependent kinase 14)
- PPP3R1 (protein phosphatase 3 regulatory subunit B, alpha)
- MMP12 (matrix metallopeptidase 12)
- CEACAM5 (CEA cell adhesion molecule 5)
- CD163 (CD163 molecule)
- CEACAM6 (CEA cell adhesion molecule 6)
- KRT7 (keratin 7)
- SMAD1 (SMAD family member 1)
- MRC1 (mannose receptor C-type 1)
- FCF1 (FCF1 rRNA-processing protein)
- STAT1 (signal transducer and activator of transcription 1)
- PIK3R2 (phosphoinositide-3-kinase regulatory subunit 2)
- SETSIP (SET like protein)
- RORA (RAR related orphan receptor A)
- MMP1 (matrix metallopeptidase 1)
- AKAP12 (A-kinase anchoring protein 12)
- PTX3 (pentraxin 3)
- PSG4 (pregnancy specific beta-1-glycoprotein 4)
- CTSH (cathepsin H)
- CDS1 (CDP-diacylglycerol synthase 1)
- VEGFA (vascular endothelial growth factor A)
- SMURF1 (SMAD specific E3 ubiquitin protein ligase 1)
- DESI1 (desumoylating isopeptidase 1)
- PSG7 (pregnancy specific beta-1-glycoprotein 7)
- CXCL10 (C-X-C motif chemokine ligand 10)
- AGT (angiotensinogen)
- GSN (gelsolin)
- CEACAM1 (CEA cell adhesion molecule 1)
- TFPI2 (tissue factor pathway inhibitor 2)
- RAC1 (Rac family small GTPase 1)
- PLAU (plasminogen activator, urokinase)
- MGP (matrix Gla protein)
- C3AR1 (complement C3a receptor 1)
- SRGN (serglycin)
- VSIG4 (V-set and immunoglobulin domain containing 4)
- HOXA7 (homeobox A7)
- ZC3H12A (zinc finger CCCH-type containing 12A)
- FNDC3A (fibronectin type III domain containing 3A)
- MS4A4E (membrane spanning 4-domains A4E)
- MS4A4A (membrane spanning 4-domains A4A)
- CEACAM7 (CEA cell adhesion molecule 7)
- NAA15 (N-alpha-acetyltransferase 15, NatA auxiliary subunit)
- CD46 (CD46 molecule)
- CLDN7 (claudin 7)
- SP1 (Sp1 transcription factor)
- TBX1 (T-box transcription factor 1)
- MMP10 (matrix metallopeptidase 10)
- SLC2A1 (solute carrier family 2 member 1)
- SORD (sorbitol dehydrogenase)
- SERPING1 (serpin family G member 1)
- ICAM1 (intercellular adhesion molecule 1)
- SPHK2 (sphingosine kinase 2)
- SPP1 (secreted phosphoprotein 1)
- EPCAM (epithelial cell adhesion molecule)
- TNFSF10 (TNF superfamily member 10)
- CTSV (cathepsin V)
- COL7A1 (collagen type VII alpha 1 chain)
- ILK (integrin linked kinase)
- FLT1 (fms related receptor tyrosine kinase 1)
- PSG9 (pregnancy specific beta-1-glycoprotein 9)

Gene set: PMC9035872-DataSheet 2.xlsx-MET V PRI--MET Vs PRI- Cut-Off Padj 0 05 MET
Study: PMC9035872
